Organism: Mus musculus
Source: miEAA, miRPathDB GO Biological process mature

microRNAs (8):
mmu-miR-151-3p, mmu-miR-151-5p, mmu-miR-1936, mmu-miR-1948-3p, mmu-miR-2861, mmu-miR-344c-3p, mmu-miR-378b, mmu-miR-463-3p

microRNA set: peptidyl-amino acid modification
